CLSPN (Homo sapiens): relations recorded in MSigDB transcription factor motif sets

CLSPN has its expression controlled by E2F1; E2F4; ETS2; PITX2; RB1; TFDP1; TFDP2.